Organism: Homo sapiens
Source: Enrichr library Virus-Host PPI P-HIPSTer 2020
Set type: human proteins that interact, or are predicted to interact, with a virus or viral protein
Resource: http://phipster.org/

Genes (51):
CA11 CA12 CA14 CA4 CA5B CA6 CA7 CD101 CD244 CD4 CD7 CD79B CD8A CD8B CD96 CTLA4 FLT4 FN1 GPA33 GRB2 HAPLN1 HEPACAM ICOS IGSF3 IGSF6
IGSF9 JAM3 JAML MPZ MXRA8 NPTN PDCD1 PEX3 PILRA PILRB Q6P2N6 SCN2B SIRPA SIRPB1 SIRPB2 THY1 TRGV3 VPREB3 VSTM2B VSTM4 YWHAB YWHAE YWHAG YWHAH YWHAQ
YWHAZ

Gene list: Horsepox virus HSPV114 (Eukaryotic-type carbonic anhydrase)
